Organism: Mus musculus
Source: RegNetwork

Targets (706):
Reep1, Vkorc1l1, Tmem47, Tmem255a, Tmem64, Pcdha4, Cbx3, Zfp704, Krt12, Dcaf12, Ap3m1, Hif1an, Zfp516, Pcgf3, Peli2, Prkg1, Ereg, Wdr48, Gabpb2, Bicdl2, Rad18, Son, Armc1, Zc3h7b, Nr3c1,
Btbd3, Negr1, Dhdds, Dpy30, Btg2, Pcdha2, Gns, Zfp281, Kcnip4, Otud7b, Tnrc6b, Rasa1, Bcl11a, Limch1, Bag1, Sema6d, Kif22, Slc25a51, Dag1, Clic4, Kctd20, Pcdha10, Cflar, Xkrx, Ubtd1,
Hjv, Rai2, Id4, Atxn3, Tmem88, Qser1, Retreg1, Abcg1, Pcdha1, Exo1, Banp, Cd320, Atl3, Sh3tc2, Herc3, Arb2a, Dmd, Slc38a1, Fem1b, Pcdha3, Tceal9, Csrnp3, Lman1l, Top2b, Camta1,
Trim2, Srrm4, Arl4a, Ube2k, Mmp9, Pcdha11, Eif6, Cenpf, Syngr2, Dcbld2, Zfhx4, Nsmce3, Igf1, Tpd52, Nrep, S1pr1, Vcan, Eif5a2, Bmi1, BC003331, Epn2, Sorcs1, Spen, Wdr1, Zeb2,
Pah, Papola, Agps, Gxylt1, Armcx2, Bambi, Pfkm, Pign, Edc3, Il17rd, Zdhhc15, Csf1r, Arhgap29, Prr14l, Rfx5, Syt6, Cpeb1, Gmfb, Flrt3, Cdh2, Vsig4, Mtf2, Fbxl3, Enpep, Kcnj2,
Hpcal1, Ddx3x, Hoxa5, Fam53a, Serpinf2, Klhdc10, Slc25a35, Ryk, Pbx1, Ddhd2, Epb41, Cbln1, Tmem123, Gabpb1, Smarca2, Pif1, Kctd9, Runx1, Kcns3, Gnai1, Nek9, Cdk6, B4galt6, Rngtt, Ino80d,
Arid5b, Txlna, Cyrib, Pak5, Lrrc40, Cxxc4, AI597468, E130308A19Rik, F2r, Spopl, Arhgap44, Gpr12, Klhl36, Rnf4, Fam161a, Rap2c, Unc5c, Dtna, Rassf8, Tacc1, Akap11, Rad9a, Supt5, Tbx2, Rsf1,
Smarcc1, Dpagt1, Esrrg, Zfp91, Usp20, Tlk2, Scamp5, Dcc, Arhgap21, Dcp1a, Zfp593, Ide, Arpc5, Hapln1, Sertad1, Pigk, Crk, Gcnt4, Tsc22d4, Hic1, Kprp, Cobll1, Ywhae, Icmt, Fosl2,
Nsd1, Bzw2, Plxnc1, Prtg, St8sia1, Cemip2, Xpo1, Msh5, Tgfbr1, Rac1, Tomm70a, Selenok, Nup153, Dach2, Igf2bp3, Gulp1, Adprh, Sema3a, Mn1, Zfp148, Scai, Supt16, Syncrip, Hectd2, Pcdha9,
Clasp2, Ttll4, Ppp2r5b, Nebl, Insm1, Wtap, Pcdhac2, Dlg2, Rnf24, Sf3b3, Rrm1, E2f1, Wls, Ppm1b, Desi2, Pan2, Has3, Atrx, Ebf2, Gucy2f, Rc3h2, Slc10a3, Fhip2a, Sec63, Stx4a,
Plaur, Tent4b, Ppargc1a, Scn1b, Brcc3, Mier1, Lamp2, Trappc8, Atg14, Ankfy1, Oxsr1, Casp3, Mindy3, Qki, Trdn, Hnrnpa3, Triap1, Ier3ip1, Gpr21, Tpm3, Snrpa1, Atp13a3, Eif2b5, Zbtb33, Ncoa4,
Gnl1, Tmcc1, Naa15, Sh3d19, Aqp11, Rab18, Lysmd2, Adgrl1, Zfp280c, Cdc50a, Eya4, Hoxa10, Aif1l, Smap2, Akip1, Rp2, Pdzrn3, Lhfpl3, Elovl6, Phf8, Tfe3, Mapk8ip3, Ambn, Eif4e, Mxi1,
B3gat1, Ppp2r2c, Prss36, Cnot7, Clasp1, Retnlg, Gnaq, Pold4, Adam11, Unkl, Aggf1, Umod, Nono, Atp6v1a, Cdh20, Nsd2, Agfg1, Zdbf2, Spaca1, Cald1, Pcdha12, Lrrfip1, Klhl15, Arpp19, Hnrnph2,
4933430I17Rik, Pon2, Hivep2, Spcs2, Lats1, Mmp16, Gpc6, Ppp1r3c, Ccnd1, Retnla, Odf4, Hspa4, E330018D03Rik, Ppp1r3f, Tspan2, Aim1, Asxl2, Ssxb1, Mblac2, Pan3, Slc4a3, Ncor1, Entpd4, Mex3d, Ckap5,
Bhlhe22, Plk3, Slc30a3, Kdsr, Kdm2a, Pole4, Smc2, B230219D22Rik, Mapre2, Ms4a7, Satb2, Gdap1, Ndc1, Nfia, Rbbp6, Mtdh, Impa2, Rbm45, Tpd52l2, Mob1b, Cenpv, Luc7l2, Cnbp, Cnksr2, Pdcl,
Stat1, Phf1, Banf1, Wnk2, Rhog, Pard3b, Ccser2, B3gnt1, Zfp366, Nup54, Bahd1, Mier3, C1ql3, Ankrd13a, Tfap2b, Efnb2, Slc7a14, Fam117a, Nxt2, Arid2, Cab39, Scamp2, Pcdha8, Csnk1e, Ncdn,
Epha2, Taf5, Gpr101, Tada2a, Zfp664, Rad17, Bmpr1a, Homer3, Srsf7, Frmd6, Gjd2, Ywhah, Ube4a, Rhobtb1, Rab8b, Mtmr12, Xpo7, Pcdh19, Mavs, Plekhh1, Fbxo42, N4bp1, Rfx1, Zdhhc16, Unc5a,
Asb3, Selenof, Mllt3, Gid4, Ppp2r3a, Pten, Sorbs2, Senp5, Dgke, Csnk1g3, Zc3h7a, Hey1, Dhx15, Nalf1, Zkscan1, Tcf4, Ccnd2, C77370, Dr1, Pcdhac1, Ppp1r14b, Dcun1d4, Cops2, Mindy2, Sostdc1,
Ubn2, Ing5, Zfp292, Prps1, Inpp4a, Nfatc4, Rgs9bp, Rap2a, Dbn1, Psmf1, Tsc1, Mrps25, Otud4, Smarce1, Azin1, Dazap1, Snx31, Muc13, Csde1, Pkig, Cyth1, Tbp, Zfp622, Arf2, Sema3d,
Dcaf1, Arl8b, Zic1, Zfp113, Cdkn1c, Bhmt2, Tial1, Pcdha7, Mapk1, Lrrc4, Helz, Stx1a, Slx4ip, Dcun1d3, Foxd3, Tmem108, Tiam1, Camsap2, Wrnip1, Rbpj, Csf2, Clpx, Fbxo33, Acap2, Fst,
Gcg, Abca2, Dusp14, Mme, Slc16a10, Blcap, Creb5, Ddit4l, Mecp2, Serping1, Tmub1, Gm9949, Zfp652, Hspb6, Tmem9b, Grhl1, Foxq1, Kitl, Calm3, Smarcc2, Serbp1, Rrp1b, Ppp1r3b, Ro60, Sp1,
Ets2, Chtf8, Muc1, C2cd2l, Aff4, Vim, Bod1l, Stk4, Onecut2, Gspt2, Jak2, Tmem253, Nap1l3, Mcl1, Caln1, Kat6b, Nfx1, Pbx3, Efcab5, Pcsk7, Appl2, Myo10, Caprin1, Abhd13, Atxn1l,
Tnfrsf21, Pcdha6, Ifngr1, Ccser1, Tfrc, Tsc22d3, Zc3h15, Pik3r1, Adra1a, Mat2a, BC003266, Abcc5, Ptpn14, Ell2, Ssxb10, Gpr61, Tdg, Phtf2, Pdpk1, Cpeb3, Epc1, Runx1t1, Paip2b, Rassf2, Ahcyl1,
Ulk1, Slc72a1, Ppp1r10, Lrrtm1, Nfib, Ywhaz, Bmp2k, Dner, Yes1, Foxk2, Sh3rf1, Smg7, Zfhx3, Emilin2, Sptssa, Zfp36l1, Kif26b, Cnn3, Smarcd2, Rdh5, Chek1, Ctnnb1, Ssxb13, Akt3, Twf1,
Arrdc2, Pbrm1, Ebf1, Trap1, Meis2, Sdk1, Grb2, Ripply1, Bcor, Nufip2, Btbd7, Mmrn2, Stat4, Eny2, Ube2d3, Mapk7, Chga, Trim41, Npc1, Cux1, Lancl1, Npas2, Sybu, Esyt1, Spg21,
Plk2, Golt1b, Yod1, Btla, Magi1, E2f7, Kdm7a, Mag, Stag2, Lrig2, Msi2, Ak4, Fbxo28, Atp6v1e2, Zhx1, Septin11, Col15a1, Ssxb2, Zcchc2, Plppr1, Lmo3, Pik3ca, Zic3, Gpbp1, Rnf20,
Fbxo11, Bhlhe40, Kcnc3, Mss51, Fign, Ca4, Map3k1, Usp25, Tanc2, Col1a1, Aldh1a2, Map3k5, Mex3b, Wnk1, Trpd52l3, Ppip5k1, Nsl1, Ttc14, Ube2z, Mex3a, Mip, Trabd2b, Igf1r, Taok1, Bmal1,
Ythdf3, Gspt1, Cpd, Pcdha5, Hipk1, Srp19, Macf1, Tbl1xr1, Ermn, Akain1, Inmt, Smap1, Otud6b, Cdk13, Adam10, Atp11a, Ednrb, Nsd3, Tmem25, Tbx4, Tgfbr2, Trip12, Marchf9, Fam117b, Lsamp,
Ttc39c, Fcamr, Cacna1e, Ywhaq, Phox2b, Far1

Regulator: mmu-miR-320-3p
